Organism: Homo sapiens
Source: Comparative Toxicogenomics Database

Marker or mechanism genes (4):
- IDH1 (isocitrate dehydrogenase (NADP(+)) 1): PMID 22057234
- IDH2 (isocitrate dehydrogenase (NADP(+)) 2): PMID 22057234
- PTEN (phosphatase and tensin homolog): PMID 9286463
- YAP1 (Yes1 associated transcriptional regulator): PMID 31351048

Disease: Hemangioma
Identifier: MESH:D006391
